Organism: Homo sapiens
Source: GeneSigDB
Tissue: Leukemia
Study organism: Human
Platform: affy_U133Plus2
Source paper: PMID 20203266, TableS1a1

Genes (321):
ABCB10, ABCC3, ABCD4, ABL2, AC002310.1, ACTR6, ADAM17, ADAMDEC1, ADD2, ADGRE2, AIMP1, ALCAM, ANKMY2, ANKRD18B, ANLN, APP, AQP1, ARFGEF3, ARG1, ARL1, ARL6IP5, ASB1, ASPM, ATG2A, ATP5F1C,
AURKB, BAG5, BGLAP, BIRC5, BLOC1S6, BMP8B, BRD3OS, BTN2A1, C12orf76, C19orf12, C1orf226, C1QTNF3, C21orf91, C5orf15, CAMP, CARD9, CASD1, CCDC43, CCDC85A, CCDC88A, CCDC97, CCNA1, CCNA2, CCNB2, CCNE1,
CCNE2, CCNF, CD276, CDC27, CDC42BPA, CDCA5, CDIN1, CDK1, CDKN2C, CDKN3, CDT1, CEACAM6, CECR9, CENPE, CENPM, CENPW, CHRNG, CHST1, CIITA, CIT, CKS2, CLDN18, CMTM3, CNBP, CNIH2,
COL18A1, COQ8A, COX16, CR1L, CRISP3, CSNK1A1, CTC-564N23.3, CTDSPL, CTSO, CYP2R1, CYSLTR1, DAPK2, DCHS2, DDX11, DENR, DHFR, DLGAP5, DMAP1, DNAJA4, DNAJB12, DNAJC1, DNAJC14, DORIP1, DRAM1, DRAM2,
DTWD1, DUT, E2F2, E2F7, E2F8, EEF2KMT, ELOVL5, EMC1, EP400, EPG5, ESCO2, ESPL1, EXD2, EXT2, FABP7, FANCA, FBXO32, FBXO43, FBXO5, FBXO9, FEZ2, GATAD2B, GDF3, GGTA1P, GHRHR,
GHRL, GLP1R, GLUD1, GNPDA2, GPLD1, GPR132, GTPBP10, H1-0, HACD2, HACL1, HEMGN, HERC6, HJURP, HMGN4, HOXA3, HPS1, HS6ST1, HSBP1, HSH2D, HTR7, IFNAR2, IGSF10, IKBIP, INSIG1, IQCK,
IQGAP3, IRGM, ISG20L2, ITPR1, ITPRIPL2, JADE2, JKAMP, KATNAL2, KCTD1, KDM2B, KIF18B, KIF23, KIF2C, KIF4A, KRABD4, KRT35, LCN2, LEO1, LGALS8, LIG1, LPXN, LRPAP1, LRRC47, LRRN2, LTF,
MAGT1, MAK16, MAP3K1, MAP4, MARK4, MBOAT2, MFAP3, MFSD6, MICAL2, MIR1306, MITF, MKI67, MMAA, MPIG6B, MPZL1, MR1, MRFAP1, MSANTD4, MTERF4, MTMR9, MXD3, MYBL2, NBR2, NCAPH2, NCBP2,
NEK2, NFE2L3, NIFK, NPC1L1, NT5C2, NUS1, NUSAP1, OCIAD1, OGG1, ORC1, OXSM, PACC1, PAPSS1, PCLAF, PHF13, PJA1, PKNOX1, PLK4, PNPLA4, POLE, PPP1R26, PRC1, PRICKLE1, PRMT2IP, PSEN1,
PSMA1, PTRH2, PTTG1, PTTG1IP, PTTG3P, PUS7L, PWP1, PWWP2B, QPCT, RAB1A, RABGGTB, RABL6, RANBP17, RASGRP3, RCHY1, RECQL4, RHOQ, RNF216, RP1-151F17.1, RP11-122A3.2, RP11-277L2.2, RP11-357H14.7, RP11-439L8.4, RP11-622K12.1, RP13-539F13.3,
RP13-672B3.2, RPL7L1, RPP38, RRM2, RTL6, RTP1, SACK1D, SCRN1, SCYL3, SEMA6A, SERHL2, SGPL1, SHCBP1, SLAIN1, SLC25A29, SLC39A6, SLC44A2, SLC45A3, SLFN12, SMARCA2, SNX22, SPAG11B, SPON2, SPTLC3, SSBP2,
STAP1, STOM, SUV39H2, TEDC2, TEX30, TFDP1, TFPT, TIMP2, TK1, TLE3, TMED1, TMEM106C, TMEM185A, TMEM43, TMEM50A, TMEM65, TMSB15B, TNFSF10, TPM2, TRAPPC2, TRIM68, TRMT10C, TRMU, TROAP, TSC22D4,
TSHZ1, TTK, TTPAL, TYMS, TYMSOS, U6, UBE2R2, UBE3A, UBTD2, USP40, UTP25, WDR89, YPEL3, ZKSCAN3, ZKSCAN4, ZMIZ1, ZMYND8, ZNF202, ZNF367, ZNF625, ZSCAN21

Signature: Leukemia_Falini10_400genes_Top400MLD
Table S1a. Top 400 multilineage dysplasia (MLD) Gene list; 40 cases were NPM1 mutated  8 cases were NPM1 wildtype  respectively; the resulting signature of the top 400 differentially expressed probe sets clearly separated these 2 AML subgroups  indicating they are biologically distinct.
